# DVT of lower extremities I9 PHLETHROMBDVTLOW

Organism: Homo sapiens
Source: Enrichr library UK Biobank GWAS v1
Set type: genes mapped to variants associated with a trait
Resource: https://www.ukbiobank.ac.uk/tag/gwas/

Genes (11):
- ATP1B1 (ATPase Na+/K+ transporting subunit beta 1)
- F11 (coagulation factor XI)
- F2 (coagulation factor II, thrombin)
- F5 (coagulation factor V)
- FGA (fibrinogen alpha chain)
- MMP24 (matrix metallopeptidase 24)
- OBP2B (odorant binding protein 2B)
- OCIAD2 (OCIA domain containing 2)
- RASIP1 (Ras interacting protein 1)
- SURF6 (surfeit 6)
- TSPAN15 (tetraspanin 15)
